Gene list: TG(18:3(9Z,12Z,15Z)/18:1(9Z)/22:6(4Z,7Z,10Z,13Z,16Z,19Z))[iso6]
Species: Homo sapiens
Database: Harmonizome dataset HMDB Metabolites of Enzymes
Link: http://www.hmdb.ca/metabolites/HMDB10506
Set type: metabolite
Association: protein-metabolite associations by manual literature curation
Measurement: association by literature curation

Genes (26):
APOC2, CEL, CES1, DGAT1, DGAT2, GPAT3, LIPC, LIPE, LIPF, LIPG, LPL, MGLL, MOGAT1, MOGAT2, MOGAT3, MTTP, P4HB, PLB1, PLIN4, PNLIP, PNLIPRP1, PNLIPRP2, PNLIPRP3, PNPLA2, PNPLA3,
PNPLA4
